GO term: positive regulation of transcription by RNA polymerase II (part 1 of 2)
Species: Rattus norvegicus
Database: Gene Ontology annotations
Description: Any process that activates or increases the frequency, rate or extent of transcription from an RNA polymerase II promoter.
Identifier: GO:0045944
Synonyms: activation of transcription from RNA polymerase II promoter; positive regulation of transcription from Pol II promoter; positive regulation of transcription from RNA polymerase II promoter; stimulation of transcription from RNA polymerase II promoter; up regulation of transcription from RNA polymerase II promoter; up-regulation of transcription from RNA polymerase II promoter
Parent terms: is a regulation of transcription by RNA polymerase II; is a positive regulation of DNA-templated transcription
Regulates: positively regulates transcription by RNA polymerase II
Child terms with annotated genes: carbon catabolite activation of transcription from RNA polymerase II promoter (5); positive regulation of transcription of Notch receptor target (6); positive regulation of transcription elongation by RNA polymerase II (30); positive regulation of transcription initiation by RNA polymerase II (50); positive regulation of snRNA transcription by RNA polymerase II (3)
Aspect: biological process
Evidence codes: IBA biological aspect of ancestor; IC inferred by curator; IDA direct assay; IEA electronic annotation; IGI genetic interaction; IMP mutant phenotype; ISO sequence orthology; ISS sequence or structural similarity; TAS traceable author statement

Genes annotated directly (223):
- Acvr1b: involved in, IMP PMID:17040568
- Adcyap1 (adenylate cyclase activating polypeptide 1): involved in, IDA PMID:23800469; ISO
- Agrn: acts upstream of or within, ISO | involved in, IDA PMID:12796478; IEA
- Aire: acts upstream of or within, ISO | involved in, IBA; IEA; ISO
- Akirin2 (akirin 2): acts upstream of or within, ISO | involved in, ISS; IBA; ISO
- Akt2: involved in, IMP PMID:16469952
- Apbb1: acts upstream of or within, ISO | involved in, IDA PMID:11441186
- Ar: acts upstream of or within, ISO | involved in, ISS; IBA; ISO
- Arnt2: acts upstream of or within, ISO | involved in, ISS; IEA; ISO
- Arrb1: involved in, IDA PMID:16325578; ISO
- Ascl1 (achaete-scute family bHLH transcription factor 1): acts upstream of or within, ISO | involved in, IBA; IEA; ISO
- Atf1: involved in, IMP PMID:17822438; IEA; ISO
- Atf2: acts upstream of or within, ISO | involved in, IDA PMID:12453892; ISO
- Atf3: involved in, IDA (has input Epha1; occurs in endothelial cell) PMID:18308734; IEA; ISO
- Atf4: acts upstream of or within, ISO | involved in, IMP (has input Prkn; part of cellular response to oxidative stress) PMID:23392669; ISS; IEA; ISO
- Bdnf: acts upstream of or within, IDA PMID:23878391
- Bloc1s2: involved in, IMP PMID:17552904
- Bmp2 (bone morphogenetic protein 2): acts upstream of or within, IDA PMID:8616889; ISO | involved in, ISO
- Bmp4 (bone morphogenetic protein 4): acts upstream of or within, IDA PMID:7911662; ISO | involved in, ISO
- Brd8: involved in, IDA PMID:17014737; IEA; ISO
- Cebpa: involved in, IDA (has input NCBI_Gene:6548) PMID:8572170
- Cebpb: acts upstream of or within, ISO | involved in, IDA (has input NCBI_Gene:6548) PMID:8572170; ISO
- Cebpd: acts upstream of or within, ISO | involved in, IDA (has input NCBI_Gene:6548) PMID:8572170; ISO
- Ciita: involved in, IDA PMID:11071855; IBA; IEA; ISO
- Cnbp: acts upstream of or within, ISO | involved in, ISS
- Creb1: acts upstream of or within, ISO | involved in, IDA PMID:12409294; IMP PMID:16891311; ISO
- Creb3l1: involved in, IMP (occurs in glial cell; part of response to endoplasmic reticulum stress) PMID:15665855; ISO
- Crebbp: acts upstream of or within, ISO | involved in, IMP PMID:15598887; IBA; IEA; ISO
- Csrp3: acts upstream of or within, IDA PMID:9234731; ISO
- Ctnnb1: acts upstream of or within, ISO | involved in, ISS; IBA; ISO
- Cx3cl1: involved in, IDA (part of autocrine signaling; occurs in aortic smooth muscle cell; has input Cx3cl1; part of autocrine signaling; occurs in aortic smooth muscle cell) PMID:12729461
- Dbp: involved in, IDA PMID:2331750; IBA; IEA; ISO
- Ddit3 (DNA-damage inducible transcript 3): involved in, IDA (part of response to endoplasmic reticulum stress) PMID:8657121; ISO
- Ddn: acts upstream of or within, IDA PMID:21911934
- Deaf1: involved in, IDA PMID:9773984
- Drd2: involved in, IDA PMID:12388421
- Drd3: involved in, IDA PMID:16902178
- E2f1: acts upstream of or within, ISO | involved in, ISS; IEA; ISO
- Edn1: involved in, IDA PMID:18094364; IDA PMID:8587476; IEA; ISO
- Egr1: involved in, IDA PMID:12021067; IC (has input Mmp14) PMID:14979875; IMP PMID:16849326; IMP PMID:21354245; 1 more
- Egr4: involved in, IDA PMID:2072895; ISO
- Elk1: acts upstream of or within, IDA PMID:19029245 | involved in, IEA; ISO
- Elob: involved in, IDA PMID:7638163
- Ep300: acts upstream of or within, ISO | involved in, IMP PMID:15598887; IEA; ISO
- Epas1: acts upstream of or within, ISO | involved in, IDA PMID:11237857; IEA; ISO
- Esr1: acts upstream of or within, ISO | involved in, TAS PMID:11562484; ISO
- Esr2: involved in, IDA (has input NCBI_Gene:5020) PMID:12047722; IDA PMID:15564578; ISO
- Ets2: involved in, IMP PMID:11279115; IEA; ISO
- Exosc9: involved in, IDA PMID:9148967
- Ezh1: involved in, IMP PMID:23932971
- Fev: involved in, IDA PMID:9468386
- Fgfr1: involved in, IMP PMID:19229075
- Fosl1: involved in, IDA PMID:12371906
- Foxa1: acts upstream of or within, ISO | involved in, IDA PMID:10024498; IDA PMID:20735474; IEA; ISO
- Foxa2: acts upstream of or within, ISO | involved in, IDA PMID:10024498; IDA PMID:12642491; IMP PMID:17408383; IEA; 1 more
- Foxa3: acts upstream of or within, ISO | involved in, IDA PMID:9369482; IEA; ISO
- Fzd1: involved in, IDA PMID:14688793; IDA (part of canonical Wnt signaling pathway) PMID:18945944; ISO
- Gata1: acts upstream of or within, ISO | involved in, IBA; IEA; ISO
- Gata2 (GATA binding protein 2): acts upstream of or within, ISO | involved in, IMP PMID:11093771; IBA; IEA; ISO
- Gata3: acts upstream of or within, ISO | involved in, IDA PMID:9125153; ISO
- Gata4 (GATA binding protein 4): acts upstream of or within, ISO | involved in, IDA PMID:11994297; IBA; IEA; ISO
- Gata6: acts upstream of or within, ISO | involved in, IMP PMID:15591218; IBA; IEA; ISO
- Glp1r: involved in, IMP PMID:11845326
- Gmeb2: involved in, IDA PMID:10894151; IBA
- Gsx1: acts upstream of or within, ISO | involved in, IBA; IEA; ISO
- Gtf2a2: involved in, IMP PMID:18171674; ISO
- Gtf2f1: acts upstream of or within, ISO | involved in, IDA PMID:1429731; IEA; ISO
- Hcfc1: involved in, IMP (has input Pdx1; has input Ccna2) PMID:24250814; ISO
- Hdgf: involved in, IDA PMID:19162039
- Hif1a (hypoxia inducible factor 1 subunit alpha): acts upstream of or within, ISO | involved in, IDA PMID:11237857; IMP PMID:20496369; IEA; ISO
- Hif3a: involved in, IDA PMID:11237857; IEA
- Hivep2: involved in, IDA (has input NCBI_Gene:6752) PMID:10207097
- Hmga2: acts upstream of or within, ISO | involved in, ISS; IEA; ISO
- Hnf1a: acts upstream of or within, ISO | involved in, IMP PMID:15598887; IDA PMID:20735474; IDA PMID:7937157; IEA
- Hnf1b: acts upstream of or within, ISO | involved in, IDA PMID:12860991; IMP PMID:1673926; IEA
- Hnf4a: acts upstream of or within, ISO | involved in, IDA PMID:16584384; IMP PMID:16893891; IDA (part of positive regulation of gluconeogenesis) PMID:19651776; IDA PMID:20735474; 2 more
- Ifrd1: acts upstream of or within, IGI with UniProtKB:P10085 PMID:15743821; IGI with UniProtKB:P56524 PMID:15743821; IGI with UniProtKB:Q8CFN5 PMID:15743821
- Ihh: acts upstream of, ISO | acts upstream of or within, ISO
- Il17a: acts upstream of or within, ISO | involved in, IDA PMID:22990529
- Il1b: acts upstream of or within, ISO | involved in, IDA PMID:19717791
- Il6: acts upstream of or within, ISO | involved in, IDA (occurs in microglial cell; has input Nos2; part of interleukin-6-mediated signaling pathway) PMID:29702085; ISO
- Inhba: acts upstream of or within, ISO | involved in, IDA PMID:23567549; ISS; IEA; ISO
- Irf1: acts upstream of or within, ISO | involved in, IMP PMID:11742807; ISS; ISO
- Irf2bpl: involved in, ISO; ISS PMID:17627301
- Isl1: acts upstream of or within, ISO | involved in, IDA PMID:16613990; IGI with UniProtKB:P50481 PMID:18539116; IDA PMID:19619559; IEA; 2 more
- Isl2: involved in, IEA; IBA
- Jak2: acts upstream of or within, ISO | involved in, IMP (has input Nos2; part of type II interferon-mediated signaling pathway) PMID:11536325; IEA; ISO
- Jun: acts upstream of or within, ISO | involved in, IMP PMID:17428807; IDA PMID:19255142; ISS; IBA; 1 more
- Jund: acts upstream of or within, ISO | involved in, IBA; IEA; ISO
- Kat2b: acts upstream of or within, ISO | involved in, IMP PMID:20870727; IBA; IEA; ISO
- Kat5: acts upstream of or within, ISO | involved in, IDA PMID:11441186; IEA; ISO
- Kat6b: involved in, IDA PMID:12189208
- Kdm1a: acts upstream of or within, ISO | involved in, IMP PMID:20418916; IEA; ISO
- Kdm6a: involved in, IMP PMID:30887465; IMP PMID:31907922
- Khps1a: involved in, IDA (has input Sphk1) PMID:26590717
- Klf4 (KLF transcription factor 4): acts upstream of or within, ISO | involved in, IDA PMID:12034813; IDA PMID:17659301; IEA; ISO
- Klf6: involved in, IDA PMID:9689109; ISO
- Maf (MAF bZIP transcription factor): acts upstream of or within, ISO | involved in, IDA PMID:9571165
- Mafb: acts upstream of or within, ISO | involved in, IDA PMID:9571165; ISO
- Map2k5: involved in, IMP (has input UniProtKB:O43474; has input UniProtKB:P29474) PMID:20551324
- Map3k1: involved in, IDA PMID:9155015
- Mapk14: acts upstream of or within, ISO | involved in, IMP PMID:23589286
- Mcidas: involved in, ISS
- Med1: acts upstream of or within, ISO | involved in, IDA PMID:10037764; ISS; IEA; ISO
- Mef2a: acts upstream of or within, ISO | involved in, IDA PMID:10521511; IMP (has input RNAcentral:URS000075E63F_10116; occurs in ventricular cardiac muscle cell; has input RNAcentral:URS000075D5C9_10116; occurs in ventricular cardiac muscle cell) PMID:26240138; IEA; IBA; 1 more
- Mef2b: acts upstream of or within, ISO | involved in, IEA; IBA; ISO
- Mef2c (myocyte enhancer factor 2C): acts upstream of or within, ISO | involved in, IMP PMID:19654000; IEA; ISS; IBA; 1 more
- Mef2d: acts upstream of or within, ISO | involved in, IEA; IBA; ISO
- Men1: acts upstream of or within, ISO | involved in, IMP PMID:24157940; ISO
- Met: involved in, IMP PMID:17427161; ISO
- Mlip (muscular LMNA-interacting protein): involved in, ISS
- Morf4l2: acts upstream of or within, IDA PMID:17192267
- Mtf1: acts upstream of or within, IDA PMID:23716681; ISO | involved in, IBA; IEA; ISO
- Myc: acts upstream of or within, ISO | involved in, IMP PMID:12480946; ISO
- Myocd: acts upstream of or within, ISO | involved in, IDA PMID:12392995; IDA PMID:16151017; IMP PMID:19237536; IBA; 2 more
- Myod1 (myogenic differentiation 1): acts upstream of or within, ISO | involved in, ISS; ISO; ISS PMID:12486129
- Myog: acts upstream of or within, ISO | involved in, IDA PMID:14751541; ISS; IBA; ISO
- Myt1l: involved in, IDA PMID:8631881; IDA (has input NCBI_Gene:5915) PMID:8631881
- Ncoa1: acts upstream of or within, ISO | involved in, IMP PMID:17481888; IEA; ISO
- Ncoa2: acts upstream of or within, ISO | involved in, IMP PMID:17481888; IBA; IEA; ISO
- Ncoa3: involved in, IMP PMID:17481888; IBA; IEA; ISO
- Ncoa6: involved in, IDA PMID:10866662; ISO
- Nelfa: involved in, IMP PMID:21623364
- Nelfe: involved in, IMP PMID:21623364
- Neurod1: acts upstream of or within, ISO | involved in, IDA PMID:12297313; IBA; ISO
- Neurog1: acts upstream of or within, ISO | involved in, ISS; IBA; IEA; ISO
- Neurog3: acts upstream of or within, ISO | involved in, IBA; IEA; ISO
- Nfat5: acts upstream of or within, ISO | involved in, IBA; IEA; ISO
- Nfatc2: acts upstream of or within, ISO | involved in, IBA; IEA; ISO
- Nfatc3: acts upstream of or within, ISO | involved in, IDA PMID:19538478; ISS; IBA; IEA; 1 more
- Nfatc4: acts upstream of or within, ISO | involved in, IDA PMID:19538478; IBA; IEA; ISO
- Nfe2l2: acts upstream of or within, ISO | involved in, IMP PMID:16314513; ISS; IEA; ISO
- Ngf: acts upstream of or within, IDA PMID:19029245
- Nkx2-1: acts upstream of or within, IDA PMID:8625983; IDA PMID:9214635; ISO | involved in, IMP (has input NCBI_Gene:20390) PMID:15173172; IEA; ISO
- Notch1: acts upstream of or within, ISO | involved in, IMP PMID:12853432; IGI with Sox9 (occurs in aortic valve; has input Col2a1) PMID:22110751; IEA; ISO
- Npas4: acts upstream of or within, ISO | involved in, ISS; IEA; ISO
- Nr1h2: involved in, IDA PMID:10187832; IBA; IEA; ISO
- Nr1h4 (nuclear receptor subfamily 1, group H, member 4): acts upstream of or within, ISO | involved in, IDA (has input Sult2a1) PMID:11533040; IMP PMID:17065154; IBA; ISO
- Nr2e3: acts upstream of or within, ISO | involved in, IBA; IEA; ISO
- Nr2f1 (nuclear receptor subfamily 2, group F, member 1): involved in, IMP PMID:7797489
- Nr3c1: involved in, IMP PMID:12145311; IDA PMID:15310238; ISO
- Nr3c2: involved in, IMP PMID:10847590
- Nr4a1: acts upstream of or within, ISO | involved in, IDA PMID:10523643; IDA PMID:19321449; ISO
- Nr4a2: acts upstream of or within, ISO | involved in, IDA PMID:8737662; ISO
- Nr4a3: acts upstream of or within, ISO | involved in, IDA PMID:19321449; ISO
- Onecut1: acts upstream of or within, ISO | involved in, IDA PMID:20735474; IMP PMID:9593691; IEA
- P2ry1: involved in, IDA PMID:20847060
- Park7: acts upstream of, ISO | involved in, ISS; ISO
- Parp1: involved in, IMP PMID:22073128; IEA; ISO
- Pax6: acts upstream of or within, ISO | involved in, IMP PMID:20592023; IEA; ISO
- Pax8: acts upstream of or within, IDA PMID:9214635 | involved in, IDA PMID:12237116; IDA (has input Tg) PMID:1508216; ISO
- Pdx1: acts upstream of or within, ISO | involved in, IDA PMID:10094480; IMP PMID:21108535; IEA; ISO
- Pfn1: involved in, IDA PMID:10966486
- Phox2a: involved in, IDA PMID:8613746; IEA; ISO
- Pitx2: acts upstream of or within, ISO | involved in, IDA PMID:11032870; ISO
- Pou1f1: acts upstream of or within, ISO | involved in, IDA PMID:17021049; IMP (has input Prl) PMID:19887646; IDA PMID:8370519; IEA; 1 more
- Pou3f1: acts upstream of or within, IDA PMID:9632656; IGI with Sox11 PMID:9632656
- Pou3f3 (POU class 3 homeobox 3): acts upstream of or within, ISO | involved in, IDA PMID:9405434
- Pou4f2: acts upstream of or within, ISO | involved in, ISS; IEA; ISO
- Ppara: acts upstream of or within, ISO | involved in, IBA; IEA; ISO
- Pparg: acts upstream of, ISO | acts upstream of or within, ISO | involved in, IDA PMID:19383491; IBA; ISO
- Ppargc1a: acts upstream of or within, ISO | involved in, IMP PMID:20133449; ISS; IBA; IEA; 1 more
- Ppp2r5b: acts upstream of or within, IMP PMID:19029245
- Preb: involved in, IDA PMID:10194769
- Psmd9: involved in, IDA PMID:10567574; IMP PMID:10567574
- Ptma: involved in, IDA PMID:11897665; IGI with UniProtKB:Q92793 PMID:11897665; IBA
- Rapgef3 (Rap guanine nucleotide exchange factor 3): involved in, IMP PMID:18323524
- Rara: acts upstream of or within, ISO | involved in, IBA; IEA; ISO
- Rarb (retinoic acid receptor, beta): acts upstream of or within, ISO | involved in, IBA; IEA
- Rarg: acts upstream of or within, ISO | involved in, IBA; IEA
- Rbck1: involved in, IDA PMID:9514928
- Rfxank: acts upstream of or within, ISO | involved in, IBA; IEA; ISO
- Rnf10: involved in, IDA PMID:18941509
- Rnf4 (ring finger protein 4): acts upstream of or within, ISO | involved in, IDA PMID:9710597; ISS; IBA; IEA; 1 more
- Runx1: acts upstream of or within, ISO | involved in, IMP PMID:21678417; IEA; ISO
- Rxra: acts upstream of, ISO | acts upstream of or within, ISO | involved in, IBA; ISO
- S1pr1: involved in, IMP PMID:14711826
- Shh: acts upstream of, ISO | acts upstream of or within, ISO | involved in, ISO
- Smad2: acts upstream of or within, ISO | involved in, IMP PMID:22073128; ISS; IBA; ISO
- Smad3 (SMAD family member 3): acts upstream of or within, ISO | involved in, IDA PMID:12702545; IMP PMID:16891311; IMP PMID:22073128; IBA; 2 more
- Smarca4: acts upstream of or within, ISO | involved in, ISS; IBA; ISO
- Smo: acts upstream of, ISS; ISO | acts upstream of or within, ISO
- Sox11: involved in, IMP PMID:9632656; IBA; IEA; ISO; 1 more
- Sox17: acts upstream of or within, ISO | involved in, IBA; IEA; ISO
- Sox9: acts upstream of or within, ISO | involved in, IDA PMID:11875113; IEA; ISO
- Sp1: acts upstream of or within, ISO | involved in, IC (has input Mmp14) PMID:14979875; IMP (has input UniProtKB:D3ZKG7; occurs in cardiac muscle cell; part of cellular response to insulin stimulus) PMID:26908121; IEA; ISO
- Srebf1: acts upstream of or within, ISO | involved in, IDA PMID:16407292; IEA; ISO
- Srebf2: acts upstream of or within, IDA PMID:12446768; ISO | involved in, IBA; ISO
- Srf: acts upstream of or within, ISO | involved in, IEA; IBA; ISO
- Sry: involved in, IDA PMID:15464265
- Sry3b2 (sex-determining region Y protein 3B2): involved in, IDA PMID:15464265
- Stat3: acts upstream of or within, ISO | involved in, IDA PMID:19538478; IEA; ISO
- Stat6: acts upstream of or within, ISO | involved in, IMP PMID:15584925; IEA; ISO
- Stk16: involved in, IDA PMID:10947953
- Supt5h: involved in, IMP PMID:20097260; IEA; ISO
- Taf9: involved in, IMP PMID:15066269; ISO
- Tcea2: involved in, IDA PMID:8300645
- Tcf12: involved in, IDA PMID:7683670; IEA; ISO
- Tcf4: involved in, IDA PMID:7913462; ISO
- Tef: acts upstream of or within, ISO | involved in, IDA PMID:1916262; IBA
- Tfap2a: acts upstream of or within, ISO | involved in, IMP PMID:21039521; ISS; IBA; IEA; 1 more
